Organism: Mus musculus
Source: miEAA, miRTarBase mature

microRNAs (3):
- mmu-miR-3074-2-3p
- mmu-miR-30e-5p
- mmu-miR-758-3p

microRNA set: Magi2
